Disease: Microvillus Inclusion Disease 2
Species: Rattus norvegicus
Database: Rat Genome Database disease ontology annotations
Description: A congenital enteropathy characterized by neonatal-onset intractable secretory diarrhea, resulting in severe dehydration and metabolic acidosis. Caused by homozygous mutation in the STX3 gene on chromosome 11q12. (OMIM)
Identifier: DOID:9006044
Synonyms: DIAR12; diarrhea 12 with microvillus atrophy; MVID2
Parent terms: is a autosomal recessive disease; is a congenital diarrhea; is a Malabsorption Syndromes
Evidence codes: ISO sequence orthology

Genes annotated directly (1):
- Stx3 (syntaxin 3): ISO from OMIM; ISO from ClinVar PMID:24726755
